PMC10014068-ACEL-22-e13766-s001.xlsx-HIFA Signature Up-DMOG Induced Genes
Homo sapiens, Enrichr library Rummagene signatures

Study: PMC10014068
Set type: gene sets mined from supplementary tables of open-access papers
Resource: https://rummagene.com/

Labelled up (256):
ABTB2, ACAP1, ACTA2, ADAM12, ADM, ADSS1, AFAP1L1, AHDC1, ALDOA, ALDOC, ALKBH5, ANG, ANGPTL4, ANKRD37, ANLN, ARFGEF3, ARID3A, ARID3B, ARID5A, ARRDC3, ATF3, ATP8B3, BAMBI, BCL11B, BHLHE40,
BMP2, BNIP3, BNIP3L, BTG1, C1QL1, CA12, CA9, CACNB4, CAVIN4, CBL, CCDC102A, CCDC17, CCN5, CCNG2, CD7, CDCA2, CDCP1, CDKN1C, CDKN2D, CHRM3, CHST2, CIC, CLK1, CLK3, CMYA5,
CNOT8, CRABP2, CSRNP1, CSRP2, CTSK, CXCR4, DAPK2, DENND2A, DNAJB2, DOK3, DTNA, EFNA3, EGLN1, EGLN3, ELF3, ENO2, ERO1A, EYA1, EYA2, F3, FAM110A, FAM162A, FAM47E, FAM47E-STBD1, FBXO42,
FOSL2, FZD10, GBE1, GJB2, GJB3, GLIS2, GPI, GPRC5A, GRB7, H2BC5, HERC3, HILPDA, HIVEP2, HK2, ICAM5, IER3, IGSF9B, ING2, INSIG1, INSIG2, IPMK, IRS2, IRX4, ITGA5, ITPKA,
ITPR1, JMJD6, JPH2, KCTD11, KDELR3, KDM2A, KDM3A, KDM4B, KDM6B, KIAA2013, KIF18B, KIF2C, KIF3C, KLF2, LDHA, LINGO2, LOX, LOXL2, LRP1, LVRN, MAP1S, MAPK7, MEX3B, MIDEAS, MIMS1,
MKNK2, MRPS6, MSANTD3, MSMO1, MTMR4, MXI1, MYADM, MYH15, NAV2, NDRG1, NEDD9, NOD2, NOTCH3, NR1D1, NT5E, NYAP1, ORC1, P4HA1, P4HA2, PAG1, PANX2, PAPSS2, PCBP3, PCDH1, PCSK5,
PDGFB, PDLIM2, PER1, PFKFB3, PFKFB4, PFKP, PGAM1, PGAM4, PGF, PGK1, PGM2L1, PHF1, PHF21A, PIM1, PKP2, PLAUR, PLOD1, PLOD2, PNRC1, POFUT4, PPP1R3B, PPP2R5B, PRDM1, PRDM10, PRR5L,
PTGS1, PTGS2, PTHLH, PTX3, QSOX1, RAB20, RAB40C, RAP1GAP, RARA, RELT, RHOB, RHPN2, RHPN2P1, RLF, RNF122, RNF19B, RNF24, RORA, RRAGD, RSBN1, RYBP, SCG5, SEC24A, SEMA6A, SERPINE1,
SH2B2, SH3BP5, SIAH2, SLC1A1, SLC2A1, SLC2A14, SLC2A3, SLC5A3, SLC6A6, SLC6A8, SLCO4A1, SNTA1, SOX4, SOX9, SPAG4, SPRY1, STAC, STC1, STX3, STXBP1, SYDE1, SYT7, TACR2, TAF9B, TCF7L1,
TENT5A, TGFB1, TMCC2, TMEM158, TMEM45A, TMEM81, TMPRSS3, TNS1, TNXA, TNXB, TREM1, TRPV4, TUBA1A, TUBB3, UBE2C, ULK1, VEGFA, VEGFC, VLDLR, VSIG1, WASF2, WDR45B, YEATS2, ZEB2, ZNF143,
ZNF292, ZNF335, ZNF395, ZSWIM4, ZSWIM5, ZSWIM6
